Organism: Homo sapiens
Source: DisGeNET, all sources
Class: Finding

Score 0.1 to 0.3 (9):
ERCC2 ERCC3 GTF2E2 PTPN11 SOS1 RNF113A PIGL MPLKIP GTF2H5

Disease: Low-set nipples
UMLS: C1836933
